Organism: Canis lupus familiaris
Source: Gene Ontology annotations
Aspect: molecular function
Evidence codes: IBA biological aspect of ancestor; IEA electronic annotation

Genes annotated directly (2):
- BPNT1 (3'(2'), 5'-bisphosphate nucleotidase 1): enables, IEA
- INPP1 (inositol polyphosphate-1-phosphatase): enables, IEA; IBA

GO term: inositol-1,4-bisphosphate 1-phosphatase activity
Catalysis of the reaction: 1D-myo-inositol 1,4-bisphosphate + H2O = 1D-myo-inositol 4-phosphate + phosphate.
Identifier: GO:0004441
Parent terms: is a inositol bisphosphate phosphatase activity
